VAV1 (Homo sapiens): relations recorded in curated interaction databases

VAV1 interacts with ABCD3 (IntAct/BioGRID) [PMID 32203420]; ABI1 (IntAct) [PMID 20598684]; ABL1 (IntAct/BioGRID) [PMID 11790798, 19234221]; ABLIM1 (IntAct/BioGRID) [PMID 32203420]; ACTA1 (HPRD) [PMID 11839310]; ACTA2 (IntAct/BioGRID) [PMID 28514442, 33961781]; ACTBL2 (IntAct/BioGRID) [PMID 28514442, 33961781]; ALDH1A3 (IntAct/BioGRID) [PMID 31980649]; ALOX12B (BioGRID) [PMID 33961781]; ANKFY1 (BioGRID) [PMID 32203420]; AOC3 (HPRD) [PMID 1375396]; APBB2 (IntAct/BioGRID) [PMID 28514442]; APLP2 (IntAct/BioGRID) [PMID 28514442, 33961781]; AR (IntAct/BioGRID) [PMID 24728074]; ARF4 (IntAct/BioGRID) [PMID 31980649, 32203420]; ARHGDIA (BIND/HPRD) [PMID 10664460]; ARHGDIB (BIND/BioGRID/HPRD) [PMID 10664460, 12386169]; ASPH (IntAct/BioGRID) [PMID 31980649]; ATG16L1 (BioGRID) [PMID 30196744]; ATP1A1 (IntAct/BioGRID) [PMID 31980649]; ATP2B2 (IntAct/BioGRID) [PMID 28514442, 33961781]; ATP5F1A (IntAct/BioGRID) [PMID 31980649]; ATP5F1C (BioGRID) [PMID 32203420]; ATP5MF (IntAct/BioGRID) [PMID 31980649]; ATP5MK (IntAct/BioGRID) [PMID 31980649].
VAV1 interacts with ATP5PO (IntAct/BioGRID) [PMID 32203420]; BCR (HPRD) [PMID 11790798]; BLNK (BioGRID/HPRD) [PMID 9697839]; BLOC1S2 (IntAct/BioGRID) [PMID 32203420]; BTK (BioGRID/HPRD) [PMID 9201297]; CAD (IntAct/BioGRID) [PMID 31980649]; CASP3 (HPRD) [PMID 10713703]; CBL (IntAct/DIP/BioGRID/HPRD) [PMID 9200440, 9489702, 11331248, 12881521, 16289966, 16356860 and 2 more]; CBLB (BioGRID/HPRD) [PMID 9399639, 11857085]; CCDC115 (BioGRID) [PMID 33961781]; CD19 (BioGRID/HPRD) [PMID 7528218, 10358152, 10706702, 15187135, 16289966]; CD28 (BioGRID) [PMID 9620604]; CD5 (BioGRID) [PMID 23376399]; CDC42 (IntAct/BioGRID/HPRD) [PMID 11287617, 18511940, 32203420]; CDSN (IntAct/BioGRID) [PMID 28514442, 33961781]; CFL1 (IntAct/BioGRID) [PMID 32203420]; CFTR (IntAct) [PMID 35156780]; CHEK1 (IntAct/BioGRID) [PMID 28514442]; CHP1 (IntAct/BioGRID) [PMID 32203420]; COPE (IntAct/BioGRID) [PMID 32203420]; CRK (IntAct/HPRD) [PMID 8621483, 8943292]; CST6 (IntAct/BioGRID) [PMID 28514442]; CXCR4 (HPRD) [PMID 15618472]; DBNL (IntAct) [PMID 17306257]; DDX39A (IntAct/BioGRID) [PMID 32203420].
VAV1 interacts with DNAJA1 (IntAct/BioGRID) [PMID 31980649]; DNAJA2 (IntAct/BioGRID) [PMID 31980649]; DNAJC1 (IntAct/BioGRID) [PMID 28514442]; DNM2 (BIND/HPRD) [PMID 15696170]; DOCK2 (BioGRID/HPRD) [PMID 12393632]; DOK1 (BioGRID) [PMID 22974441]; DSG1 (IntAct/BioGRID) [PMID 28514442]; ECPAS (BioGRID) [PMID 32203420]; EED (BioGRID) [PMID 15882624]; EGFR (IntAct/BioGRID/HPRD) [PMID 10938113, 16273093, 22973453, 24658140, 25402006, 31980649]; EMD (BioGRID) [PMID 12755701]; EPOR (BioGRID/HPRD) [PMID 7651724, 9162069]; ERBB2 (IntAct/BioGRID) [PMID 16273093, 22973453, 31585087]; ERBB3 (IntAct/BioGRID) [PMID 16273093, 22973453]; ERBB4 (BioGRID) [PMID 22973453]; ETV5 (IntAct) [PMID 31585087]; EZH2 (BioGRID/HPRD) [PMID 8649418, 15882624]; FANCA (IntAct) [PMID 31585087]; FARP2 (IntAct/BioGRID) [PMID 32203420]; FARSA (BioGRID) [PMID 32203420]; FGFR1 (BioGRID) [PMID 22974441]; FLOT1 (IntAct/BioGRID) [PMID 32203420]; FLOT2 (BioGRID) [PMID 32203420]; FYN (BioGRID/HPRD) [PMID 9822663, 11262396]; GAB1 (IntAct/BioGRID) [PMID 24728074].
VAV1 interacts with GNB1 (IntAct) [PMID 31585087]; GRB2 (BIND/IntAct/BioGRID/HPRD) [PMID 7525306, 7651724, 7809090, 8621483, 8647120, 8900182 and 7 more]; HACD3 (BioGRID) [PMID 32203420]; HAPSTR1 (BioGRID) [PMID 33660365]; HAVCR2 (IntAct) [PMID 26492563]; HCK (HPRD) [PMID 9400828]; HLA-A (IntAct/BioGRID) [PMID 31980649]; HNRNPK (BioGRID/HPRD) [PMID 8051112, 15860232]; HRAS (HPRD) [PMID 8554611]; HSD17B12 (IntAct/BioGRID) [PMID 31980649]; HSPB1 (IntAct/BioGRID) [PMID 31980649]; HSPB2 (IntAct) [PMID 31585087]; IL3RA (HPRD) [PMID 7651724]; IL6ST (BIND/BioGRID/HPRD) [PMID 9013873]; INSR (BioGRID/HPRD) [PMID 7535775]; ITGB2 (IntAct) [PMID 19234221]; IVNS1ABP (IntAct/BioGRID) [PMID 31980649]; JAK2 (BioGRID/HPRD) [PMID 7530656, 9162069]; JUN (BioGRID) [PMID 11287617]; KCNK1 (IntAct) [PMID 31585087]; KCNMB1 (IntAct) [PMID 31585087]; KDM6B (BioGRID) [PMID 30224337]; KHDRBS1 (IntAct/BioGRID) [PMID 17855053, 22745667]; KLK7 (IntAct/BioGRID) [PMID 28514442, 33961781]; LAT (IntAct/BioGRID/HPRD) [PMID 9489702, 11368773, 12186560, 17306257].
VAV1 interacts with LCK (IntAct/HPRD) [PMID 10669745, 17050525]; LCP2 (BIND/IntAct/BioGRID/HPRD) [PMID 8673706, 8703037, 9047237, 9341187, 9846482, 10347175 and 2 more]; LDHB (BioGRID) [PMID 32203420]; LIFR (IntAct) [PMID 31585087]; LIN7C (BioGRID) [PMID 32203420]; MAP2K1 (BioGRID) [PMID 8900182]; MAPK1 (BIND/BioGRID/HPRD) [PMID 8900182, 9013873]; MERTK (HPRD) [PMID 12920122]; MET (HPRD) [PMID 15546961]; MRPL12 (IntAct/BioGRID) [PMID 31980649]; MRPL57 (IntAct/BioGRID) [PMID 31980649]; MS4A2 (BioGRID) [PMID 8900182]; MSI1 (IntAct/BioGRID) [PMID 32203420]; NEK3 (HPRD) [PMID 15618286]; NME2 (BioGRID) [PMID 32203420]; NOTCH1 (IntAct/BioGRID) [PMID 23022380]; NUB1 (IntAct/BioGRID) [PMID 28514442, 33961781]; NUP93 (BioGRID) [PMID 32203420]; PAG1 (BioGRID/HPRD) [PMID 10790433]; PALM2AKAP2 (IntAct/BioGRID) [PMID 28514442, 33961781]; PDGFRB (BioGRID) [PMID 10938113, 22974441]; PDIA3 (IntAct) [PMID 31585087]; PDIA4 (BioGRID) [PMID 32203420]; PGAM5 (IntAct/BioGRID) [PMID 31980649]; PHAX (IntAct/BioGRID) [PMID 21900206].
VAV1 interacts with PIK3R1 (IntAct/BioGRID/HPRD) [PMID 7528218, 9162069, 9489702, 9891995, 15536084, 17050525]; PIP5K1C (IntAct/BioGRID) [PMID 32203420]; PLBD1 (IntAct/BioGRID) [PMID 28514442, 33961781]; PLCG1 (BioGRID/HPRD) [PMID 9489702, 9891995, 16467851]; PLCG2 (BioGRID) [PMID 10981967]; PLEC (IntAct/BioGRID) [PMID 32203420]; POTEE (IntAct/BioGRID) [PMID 32203420]; POU2AF1 (IntAct) [PMID 16713566]; PPIB (BioGRID) [PMID 32203420]; PPP1R12A (BioGRID) [PMID 32203420]; PPP1R9B (IntAct/BioGRID) [PMID 32203420]; PRDX4 (BioGRID) [PMID 32203420]; PRKCQ (BIND/BioGRID/HPRD) [PMID 10725744, 14673152]; PRLR (BioGRID/HPRD) [PMID 7768923, 10221598, 11328862]; PRPS1 (IntAct/BioGRID) [PMID 31980649]; PRPS2 (IntAct/BioGRID) [PMID 31980649]; PRPSAP1 (IntAct/BioGRID) [PMID 31980649]; PRPSAP2 (IntAct/BioGRID) [PMID 31980649]; PSMD2 (IntAct/BioGRID) [PMID 31980649]; PTK2B (BioGRID/HPRD) [PMID 10867021]; PTPN22 (IntAct/BioGRID/HPRD) [PMID 16461343]; PTPN6 (BioGRID/HPRD) [PMID 8632004]; RAC1 (IntAct/BioGRID/HPRD) [PMID 10727406, 11287617, 16397238, 17145773, 18511940, 32203420]; RACGAP1 (BioGRID/HPRD) [PMID 10748082]; RAF1 (BioGRID/HPRD) [PMID 8900182].
VAV1 interacts with RHOA (IntAct/BioGRID/HPRD) [PMID 16397238, 18511940, 32203420]; RHOG (HPRD) [PMID 12376551]; RIF1 (BioGRID) [PMID 32203420]; RPL22L1 (BioGRID) [PMID 32203420]; RPL23 (IntAct/BioGRID) [PMID 31980649]; RPL31 (IntAct) [PMID 31585087]; RPL38 (IntAct/BioGRID) [PMID 31980649]; RTRAF (BioGRID) [PMID 32203420]; RUVBL1 (BioGRID) [PMID 32203420]; S100B (BioGRID) [PMID 10394361]; SBSN (IntAct/BioGRID) [PMID 28514442, 33961781]; SDR9C7 (IntAct/BioGRID) [PMID 28514442, 33961781]; SEC61A1 (IntAct/BioGRID) [PMID 31585087, 31980649, 32203420]; SERPINA12 (IntAct/BioGRID) [PMID 28514442, 33961781]; SERPINB2 (IntAct/BioGRID) [PMID 28514442]; SERPINH1 (IntAct/BioGRID) [PMID 32203420]; SF3B5 (BioGRID) [PMID 32203420]; SH3BP2 (IntAct/BioGRID/HPRD) [PMID 11390470, 15345594, 15751964, 17306257, 19833725, 20439986]; SHB (BioGRID/HPRD) [PMID 12084069]; SHC1 (HPRD) [PMID 15688026]; SIAH1 (BioGRID) [PMID 10207103]; SIAH2 (BioGRID/HPRD) [PMID 10207103]; SLA (BioGRID/HPRD) [PMID 10662792]; SLC25A1 (IntAct/BioGRID) [PMID 31980649]; SLC25A10 (IntAct/BioGRID) [PMID 31980649].
VAV1 interacts with SLC25A11 (IntAct/BioGRID) [PMID 31980649]; SLC25A22 (IntAct/BioGRID) [PMID 31980649, 32203420]; SLC25A3 (IntAct/BioGRID) [PMID 31980649]; SLC25A5 (IntAct/BioGRID) [PMID 31980649]; SLC25A6 (IntAct/BioGRID) [PMID 31980649]; SMC4 (IntAct/BioGRID) [PMID 30021884]; SOCS1 (BIND/BioGRID/HPRD) [PMID 10022833, 10747851, 29991678]; SP110 (BioGRID) [PMID 31753913]; SPECC1L (IntAct/BioGRID) [PMID 28514442, 33961781]; SPI1 (BioGRID) [PMID 19747912]; SRPRB (BioGRID) [PMID 32203420]; SRSF4 (IntAct/BioGRID) [PMID 31980649]; SRSF6 (IntAct/BioGRID) [PMID 31980649]; SUZ12 (BioGRID) [PMID 15882624]; SYK (BioGRID/HPRD) [PMID 8900182, 8986718, 10092764, 11262396, 11331248, 12771181]; TARDBP (IntAct/BioGRID) [PMID 32203420]; TEC (BioGRID/HPRD) [PMID 7651724, 11328862]; TECR (BioGRID) [PMID 32203420]; TIMM50 (IntAct/BioGRID) [PMID 31980649]; TMEM33 (IntAct/BioGRID) [PMID 31980649]; TMOD1 (IntAct/BioGRID) [PMID 32203420]; TMOD2 (IntAct/BioGRID) [PMID 32203420]; TOMM22 (BioGRID) [PMID 32203420]; TUBA1A (IntAct/BioGRID) [PMID 8530437, 31980649]; TUBA1B (IntAct/BioGRID) [PMID 31980649].
VAV1 interacts with TUBA3C (IntAct/BioGRID) [PMID 31980649]; TUBA3D (IntAct) [PMID 31980649]; TUBA3E (IntAct/BioGRID) [PMID 31980649]; TUBA4A (HPRD) [PMID 8530437]; TUBB (IntAct/BioGRID/HPRD) [PMID 8530437, 9880513, 31980649]; TUBB3 (IntAct/BioGRID) [PMID 31980649]; TUBB4A (BioGRID) [PMID 32203420]; TUBB4B (IntAct/BioGRID) [PMID 31980649]; TUFM (IntAct/BioGRID) [PMID 31980649]; TYK2 (BioGRID/HPRD) [PMID 10673353]; VAPA (IntAct/BioGRID) [PMID 31980649]; VDAC1 (IntAct/BioGRID) [PMID 32203420]; WDR1 (IntAct/BioGRID) [PMID 32203420]; XPO1 (IntAct/BioGRID) [PMID 32203420]; XRCC5 (BioGRID/HPRD) [PMID 10673353]; XRCC6 (BioGRID/HPRD) [PMID 8524317]; ZAP70 (IntAct/BioGRID/HPRD) [PMID 7798261, 8530437, 9151714, 10221598]; ZNF655 (IntAct/BioGRID/HPRD) [PMID 15558030]; ZYX (HPRD) [PMID 8622875].
VAV1 is in a complex with CBL (CORUM) [PMID 9489702]; CD19 (CORUM) [PMID 7528218]; GRB2 (CORUM) [PMID 9489702]; LAT (CORUM) [PMID 9489702]; LCP2 (CORUM) [PMID 9489702, 17148460]; PIK3R1 (CORUM) [PMID 7528218, 9489702]; PLCG1 (CORUM) [PMID 9489702, 17148460].